Organism: Escherichia coli K-12
Source: Gene Ontology annotations
Aspect: biological process
Evidence codes: IEA electronic annotation; IMP mutant phenotype

Genes annotated directly (46):
- bglJ (DNA-binding transcriptional regulator BglJ): acts upstream of or within, IMP PMID:27718375
- clpP (ATP-dependent Clp protease proteolytic subunit): acts upstream of or within, IMP PMID:27718375
- cpxA (sensor histidine kinase CpxA): acts upstream of or within, IMP PMID:27718375
- dcd (dCTP deaminase): acts upstream of or within, IMP PMID:27718375
- deaD (ATP-dependent RNA helicase DeaD): acts upstream of or within, IMP PMID:27718375
- dppF (dipeptide ABC transporter ATP binding subunit DppF): acts upstream of or within, IMP PMID:27718375
- dusB (tRNA-dihydrouridine synthase B): acts upstream of or within, IMP PMID:27718375
- elfG (putative fimbrial-like adhesin protein): acts upstream of or within, IMP PMID:27718375
- envC (murein hydrolase activator EnvC): acts upstream of or within, IMP PMID:27718375
- fis (DNA-binding transcriptional dual regulator Fis): acts upstream of or within, IMP PMID:27718375
- glnA (glutamine synthetase): acts upstream of or within, IMP PMID:27718375
- groL (chaperonin GroEL): acts upstream of or within, IMP PMID:27718375
- holC (DNA polymerase III subunit chi): acts upstream of or within, IMP PMID:27718375
- holD (DNA polymerase III subunit psi): acts upstream of or within, IMP PMID:27718375
- priB (primosomal replication protein N): acts upstream of or within, IMP PMID:27718375
- prpR (DNA-binding transcriptional dual regulator PrpR): acts upstream of or within, IMP PMID:27718375
- pstC (phosphate ABC transporter membrane subunit PstC): acts upstream of or within, IMP PMID:27718375
- pstS (phosphate ABC transporter periplasmic binding protein): acts upstream of or within, IMP PMID:27718375
- queA (tRNA preQ1(34) S-adenosylmethionine ribosyltransferase-isomerase): acts upstream of or within, IMP PMID:27718375
- radA (DNA recombination protein): acts upstream of or within, IMP PMID:27718375
- recB (exodeoxyribonuclease V subunit RecB): acts upstream of or within, IMP PMID:27718375
- recC (exodeoxyribonuclease V subunit RecC): acts upstream of or within, IMP PMID:27718375
- recG (ATP-dependent DNA helicase RecG): acts upstream of or within, IMP PMID:27718375
- recN (DNA repair protein RecN): acts upstream of or within, IMP PMID:27718375
- rep (ATP-dependent DNA helicase Rep): acts upstream of or within, IMP PMID:27718375 | involved in, IEA
- rplY (50S ribosomal subunit protein L25): acts upstream of or within, IMP PMID:27718375
- rpmF (50S ribosomal subunit protein L32): acts upstream of or within, IMP PMID:27718375
- ruvA (Holliday junction branch migration complex subunit RuvA): acts upstream of or within, IMP PMID:27718375
- ruvC (crossover junction endodeoxyribonuclease RuvC): acts upstream of or within, IMP PMID:27718375
- seqA (negative modulator of initiation of replication): acts upstream of or within, IMP PMID:27718375
- sufC (Fe-S cluster scaffold complex subunit SufC): acts upstream of or within, IMP PMID:27718375
- tatC (twin arginine protein translocation system - TatC protein): acts upstream of or within, IMP PMID:27718375
- thyA (thymidylate synthase): acts upstream of or within, IMP PMID:27718375
- uup (ATP-binding protein Uup): acts upstream of or within, IMP PMID:27718375
- uvrA (UvrABC excision nuclease subunit A): acts upstream of or within, IMP PMID:27718375
- uvrB (UvrABC excision nuclease subunit B): acts upstream of or within, IMP PMID:27718375
- uvrC (UvrABC excision nuclease subunit C): acts upstream of or within, IMP PMID:27718375
- uvrD (DNA helicase II): acts upstream of or within, IMP PMID:27718375
- xerD (site-specific recombinase): acts upstream of or within, IMP PMID:27718375
- yahD (ankyrin repeat-containing protein YahD): acts upstream of or within, IMP PMID:27718375
- yahO (DUF1471 domain-containing protein YahO): acts upstream of or within, IMP PMID:27718375
- ybaB (putative nucleoid-associated protein YbaB): acts upstream of or within, IMP PMID:27718375
- ybfA (DUF2517 domain-containing protein YbfA): acts upstream of or within, IMP PMID:27718375
- yhjV (putative transporter YhjV): acts upstream of or within, IMP PMID:27718375
- yiaL (DUF386 domain-containing protein YiaL): acts upstream of or within, IMP PMID:27718375
- yibA (putative lyase containing HEAT-repeat): acts upstream of or within, IMP PMID:27718375

Further genes annotated to more specific terms (53):
yhbO, rfbC, ddlA, betB, radD, ubiH, recR, recJ, yagJ, intF, nth, fadD, yadG, recF, thiI, ybgI, guaB, efeO, yebG, yfaL, ftsP, uspE, cysB, appY, iscS,
cmk, ybjN, rnt, ruvB, uspC, eutK, uspD, recO, yafC, cysE, priA, apaH, yhgF, phr, dam, ybaK, gcvA, recA, loiP, abpB, hemH, yebC, bluF, dnaB, yabI,
lon, mnmG, dgkA

GO term: response to radiation
Any process that results in a change in state or activity of a cell or an organism (in terms of movement, secretion, enzyme production, gene expression, etc.) as a result of an electromagnetic radiation stimulus. Electromagnetic radiation is a propagating wave in space with electric and magnetic components. These components oscillate at right angles to each other and to the direction of propagation.
Identifier: GO:0009314
Synonyms: response to electromagnetic radiation stimulus; response to radiation stimulus
Parent terms: is a response to abiotic stimulus
Child terms with annotated genes: response to light stimulus (27); response to ionizing radiation (28); cellular response to radiation (6)
